# GATAD2B (GATA zinc finger domain containing 2B)

Organism: Homo sapiens
Source: ChEA3 tissue library, skin
Content: genes co-expressed with the factor in samples of this tissue

Co-expressed genes (300):
WNK1, CLASP1, SPEN, PRRC2C, EP300, ATF7, NCOA6, ATXN7, KIAA1217, MARF1, KMT2A, KAT6A, HIVEP3, ARHGAP32, MRTFB, PHF21A, AIG1P1, FKBP1AP2, NIPBL, GLI3, RBM33, KMT2D, RFX7, BACH2, SOSTDC1,
ZMIZ1, NUP214, ACVR1B, SETD5, ASH1L, TMEM131, HIVEP1, VN1R21P, KMT2C, SCAF4, SP1, ANKHD1, PCDHGC4, RP11-797H7.1, RP11-274B21.1, BPTF, MTRNR2L2, PRDM2, LHX2, TET2, ABI3BP, WASF2, SRRM2, CDH22, SIK3,
PPP1R13B, DICER1, HECTD4, MEF2A, HUWE1, NCOA1, RPRD2, TCP11L2, MED14, CCDC3, CASP14, CREB5, SETBP1, GAREM1, SRY, RNF152, OR7E7P, BRAF, POGZ, SMG1, SOS1, SLCO2A1, ANKRD17, MYCBP2, KDM3A,
POM121C, MTRNR2L8, GTF2I, SLC2A3P1, MBNL3, MTRNR2L6, MED13L, SERTAD2, PLXDC2, NPIPB4, NOTCH2NLA, SRCAP, TAOK1, RP11-155N3.4, ZNF609, SGPP2, MED13, NFATC3, LGR5, RAB11FIP1P1, NFAT5, KNOP1P2, MTCL2, FBXL20, RPL31P20,
UTRN, AC009060.1, LRIG3, PPP1R12B, CSF1R, SPDYE16, RALGAPB, MTRNR2L1, USF3, TSHZ2, HLF, AC011242.5, CTNND1, ASXL2, ANKH, FOXN3, DDX17, ARHGAP35, SPDYE2, MPEG1, ELK4, AKAP13, STIM2, REL, C1orf21,
MTSS1, SETD2, OTX1, NCOR1, GAB1, PHF12, CDK12, LNPEP, LMX1B, SDR42E1, HIPK2, VPS13D, AFF2, RAP1A, WDR26, LRRC37A2, CHD2, LY6G6C, KIAA1671, ARHGEF12, LGALS8, AC011431.1, NR2C2, CREBBP, TUT4,
ITSN2, NEO1, ABCA12, TACR1, MLLT6, MT-ND4L, HIVEP2, BOD1L1, CTTNBP2NL, TNRC6B, CDR1, CDON, LATS1, UBN2, ZZEF1, PGLYRP3, HLA-DRB7, SYNE2, QSER1, RP11-206L10.2, DSC1, SLAMF8, EIF4EBP2, PCM1, SMG7,
N4BP1, KALRN, METTL21AP1, PTPN3, AC021106.1, TGM3, NFIC, VAV3, WDR7, AC005588.2, AIF1, ANK3, CNOT1, DNHD1, WDFY3, RP11-112L18.1, CLEC16A, NUTM2D, TANC2, YLPM1, EFCAB14, SFSWAP, RBM5, PARM1, HTT,
PCGF3, SSH2, CXCL14, NKTR, RERE, TRRAP, PHF3, NPIPB5, TBC1D8, NF1, PEAK1, NSD1, TP63, EPB41, ALOX12B, PIK3R1, CD74, MAX, FRRS1, EMP2, TMPPE, SMARCC1, PATL1, MTUS1, ACP3,
ALDH3A2, TFAP2B, GSK3B, DDI2, MTRNR2L10, DNAJC19P5, BAZ2B, C2CD3, CEP350, SRSF5, NECTIN1, NFIX, RCOR1, MEGF9, FAM186B, MEF2D, OTUD4, ZNF592, CRTC3, CSNK2A2, CHD6, IGHEP2, ARHGEF9, PFN1P1, SNX1,
RP11-927P21.12, WIPF2, ERC1, KDM7A, STRN, GTF2IP20, IL22RA1, CDSN, CLIP1, KIF12, AFF4, AC008074.5, RAB7A, KREMEN1, UBR4, TSHR, USP24, RP11-382B18.5, PCP4L1, OR2A3P, RP11-157L3.6, CCDC6, CECR7, PAPOLA, APOL4,
S100A7A, GARIN6, PARP8, FZD1, ZNF750, PCDHGB1, RP11-927P21.6, BMPR2, PNRC1, MACF1, IDS, FRS2, KLF3, KANSL1, PDE7A, CCL21, TPR, KIAA1328, WDFY2, PTCH1, FOXJ3, PLB1, AMER1, ARID1B, HGSNAT
